Organism: Homo sapiens
Source: Harmonizome
curated annotations of genes with biological processes

## regulation of genetic imprinting
Any process that modulates the frequency, rate or extent of genetic imprinting. (Gene Ontology, GO_2000653)
Genes: DPPA3, ZNF445

## receptor transactivation
The process in which a receptor is activated by another receptor. Receptor transactivation can occur through different mechanisms and includes cross-talk between signaling pathways where one receptor activates a receptor for a different ligand, and also activation of subunits within a receptor oligomer. (Gene Ontology, GO_0035624)
Genes: ADAM17, ADRA2A, ADRA2B, ADRA2C, NCOA3

## keratinocyte migration
The directed movement of a keratinocyte, epidermal cells which synthesize keratin, from one site to another. (Gene Ontology, GO_0051546)
Genes: FERMT1, KRT16, KRT2, LRG1

## synaptic vesicle uncoating
The removal of the protein coat on a synaptic vesicle. (Gene Ontology, GO_0016191)
Genes: DNAJC6, GAK, SH3GL1, SH3GL2, SH3GL3, SYNJ1

## mononuclear cell proliferation
The expansion of a mononuclear cell population by cell division. A mononuclear cell is a leukocyte with a single non-segmented nucleus in the mature form. (Gene Ontology, GO_0032943)
Genes: ACE, FLT3, HELLS

## regulation of renal output by angiotensin
The process in which angiotensin directly modulates the rate of urine output by the kidney. (Gene Ontology, GO_0002019)
Genes: ACE, AGT

## dATP catabolic process
The chemical reactions and pathways resulting in the breakdown of dATP, deoxyadenosine triphosphate (2'-deoxyadenosine 5'-triphosphate). (Gene Ontology, GO_0046061)
Genes: SAMHD1

## positive regulation of estradiol secretion
Genes: CYP19A1, SPP1

## tyrosyl-tRNA aminoacylation
The process of coupling tyrosine to tyrosyl-tRNA, catalyzed by tyrosyl-tRNA synthetase. In tRNA aminoacylation, the amino acid is first activated by linkage to AMP and then transferred to either the 2'- or the 3'-hydroxyl group of the 3'-adenosine residue of the tRNA. (Gene Ontology, GO_0006437)
Genes: YARS1, YARS2

## oxidation-dependent protein catabolic process
The chemical reactions and pathways resulting in the breakdown of a protein or peptide by hydrolysis of its peptide bonds, initiated by the oxidation of one or more amino acid residues in the protein. (Gene Ontology, GO_0070407)
Genes: LONP1

## forebrain generation of neurons
The process in which nerve cells are generated in the forebrain. This includes the production of neuroblasts from and their differentiation into neurons. (Gene Ontology, GO_0021872)
Genes: HES1, METTL14, METTL3

## regulation of chloride transport
Any process that modulates the frequency, rate or extent of chloride transport. (Gene Ontology, GO_2001225)
Genes: ABCB1, ATP8B1, GABRE

## mitochondrial DNA catabolic process
Genes: ENDOG

## cardiac endothelial cell differentiation
The process in which a relatively unspecialized cell acquires the specialized structural and/or functional features of a cardiac endothelial cell. (Gene Ontology, GO_0003348)
Genes: NOTCH1, NRG1, SMAD4, SOX17, SOX18

## cannabinoid biosynthetic process
Genes: ALOX15B

## positive regulation of eosinophil migration
Any process that activates or increases the frequency, rate or extent of eosinophil migration. (Gene Ontology, GO_2000418)
Genes: ADAM8, DAPK2, IL4

## acetate ester transport
The directed movement of an acetate ester into, out of or within a cell, or between cells, by means of some agent such as a transporter or pore. (Gene Ontology, GO_1901374)
Genes: SLC22A1, SLC22A2

## cGMP catabolic process
The chemical reactions and pathways resulting in the breakdown of cyclic GMP, guanosine 3',5'-phosphate. (Gene Ontology, GO_0046069)
Genes: PDE2A, PDE9A

## synaptic vesicle budding
Genes: AP3D1, PICALM, SNAP91

## regulation of Ral protein signal transduction
Any process that modulates the frequency, rate or extent of Ral protein signal transduction. (Gene Ontology, GO_0032485)
Genes: RALGPS1

## cell junction disassembly
Genes: C1QA, C1QB, C1QC, CX3CL1, CX3CR1, DKK1

## sinoatrial valve development
Genes: MEF2C, SHOX2

## hydroxylysine metabolic process
The chemical reactions and pathways involving hydroxylysine (5-hydroxy-2,6-diaminohexanoic acid), a chiral alpha-amino acid. Hydroxylysine is found in collagen and commonly has galactose and then glucose added sequentially by glycosyltransferases. (Gene Ontology, GO_0046946)
Genes: PLOD2

## response to ether
Any process that results in a change in state or activity of a cell or an organism (in terms of movement, secretion, enzyme production, gene expression, etc.) as a result of a ether stimulus. (Gene Ontology, GO_0045472)
Genes: ABCB4

## quinolinate catabolic process
The chemical reactions and pathways resulting in the breakdown of quinolinate, the anion of quinolinic acid, also known as 2,3-pyridinedicarboxylic acid. (Gene Ontology, GO_0034213)
Genes: QPRT

## gonadotropin secretion
The regulated release of a gonadotropin, any hormone that stimulates the gonads, especially follicle-stimulating hormone and luteinizing hormone. (Gene Ontology, GO_0032274)
Genes: GNRHR, NIBAN2, TBX3

## phagosome-lysosome docking
Genes: CLN3

## dorsal/ventral axis specification
The establishment, maintenance and elaboration of the dorsal/ventral axis. The dorsal/ventral axis is defined by a line that runs orthogonal to both the anterior/posterior and left/right axes. The dorsal end is defined by the upper or back side of an organism. The ventral end is defined by the lower or front side of an organism. (Gene Ontology, GO_0009950)
Genes: CXXC4, MDFI, SFRP1, SMAD2, SMAD6

## noradrenergic neuron fate commitment
The process in which the developmental fate of a cell becomes restricted such that it will develop into a noradrenergic neuron. (Gene Ontology, GO_0003359)
Genes: ASCL1

## positive regulation of catecholamine metabolic process
Any process that activates or increases the frequency, rate or extent of the chemical reactions and pathways involving catecholamine. (Gene Ontology, GO_0045915)
Genes: HPRT1


Collection: GO Biological Process Annotations 2023
